detection of light stimulus involved in visual perception
Drosophila melanogaster, Gene Ontology annotations

The series of events involved in visual perception in which a light stimulus is received and converted into a molecular signal.

Identifier: GO:0050908
Synonyms: sensory detection of light during visual perception; sensory detection of light stimulus during visual perception; sensory transduction of light during visual perception; sensory transduction of light stimulus during visual perception; visual perception, detection of light stimulus; visual perception, sensory transduction during perception of light
Parent terms: is a detection of light stimulus involved in sensory perception; part of visual perception
Aspect: biological process
Evidence codes: IMP mutant phenotype; IPI physical interaction; ISS sequence or structural similarity

Genes annotated directly (7):
- cac (cacophony): involved in, IMP PMID:9649530
- CarT (Carcinine transporter): involved in, IMP PMID:26653853
- Fic (Fic domain-containing protein): involved in, IMP PMID:22544313
- Fkbp59 (FK506-binding protein 59kD): involved in, IPI with inaD PMID:11514552; IPI with trpl PMID:11514552
- trp (transient receptor potential): involved in, IMP PMID:2482778
- Trpgamma (Transient receptor potential cation channel gamma): involved in, ISS PMID:10896160
- trpl (transient receptor potential-like): involved in, ISS PMID:1314616
